GO term: toxic metabolite repair
Species: Schizosaccharomyces pombe
Database: Gene Ontology annotations
Description: A cellular process that, through single- or multi-step enzymatic reactions, repairs toxic endogenous compounds, formed as by-products of primary metabolism, by converting them into useful metabolites.
Identifier: GO:0110052
Parent terms: is a metabolite repair; is a cellular detoxification
Aspect: biological process
Evidence codes: IMP mutant phenotype; TAS traceable author statement

Genes annotated directly (3):
- mxr1 (peptide methionine sulfoxide reductase): involved in, IMP PMID:24118096
- mxr2 (peptide-methionine (R)-S-oxide reductase Mxr2): involved in, TAS PMID:24118096
- trx1 (thioredoxin Trx1): involved in, IMP PMID:24118096
